# NONMMUG030549

Organism: Mus musculus
Source: miEAA, NPInter precursor

microRNAs (2):
- mmu-mir-125a
- mmu-mir-125b-1
